Phenotype: decreased radius size
Species: Mus musculus
Database: Mouse Genome Informatics, Mammalian Phenotype annotations of single-gene genotypes
Description: less than average size of the short bone of the lateral forearm
Identifier: MP:0030886
Synonyms: decreased radius bone size; reduced radius bone size; reduced radius size; small radius
Parent terms: is a abnormal radius morphology
Child terms with annotated genes: short radius (40); radius hypoplasia (1)

Genes whose perturbation gives this phenotype (1):
- Lnpk (lunapark, ER junction formation factor): Lnpk<Ul>/Lnpk<+>; Lnpk<Ul>/Lnpk<+> PMID:2338491

Further genes annotated to more specific terms (39):
- Bpnt2 (3'(2'), 5'-bisphosphate nucleotidase 2)
- Chkb (choline kinase beta)
- Col2a1 (collagen, type II, alpha 1)
- Egr2 (early growth response 2)
- Evc (EvC ciliary complex subunit 1)
- Evc2 (EvC ciliary complex subunit 2)
- Evx2 (even-skipped homeobox 2)
- Fbn1 (fibrillin 1)
- Fgf18 (fibroblast growth factor 18)
- Fgf9 (fibroblast growth factor 9)
- Flnb (filamin, beta)
- Foxc1 (forkhead box C1)
- Gdf5 (growth differentiation factor 5)
- Gli2 (GLI-Kruppel family member GLI2)
- Gli3 (GLI-Kruppel family member GLI3)
- Hoxa11 (homeobox A11)
- Hoxd13 (homeobox D13)
- Ift172 (intraflagellar transport 172)
- Nabp2 (nucleic acid binding protein 2)
- Nipbl (NIPBL cohesin loading factor)
- Npr2 (natriuretic peptide receptor 2)
- Ofd1 (OFD1, centriole and centriolar satellite protein)
- Pappa2 (pappalysin 2)
- Pbxip1 (pre B cell leukemia transcription factor interacting protein 1)
- Pds5b (PDS5 cohesin associated factor B)
- Phex (phosphate regulating endopeptidase homolog, X-linked)
- Pkdcc (protein kinase domain containing, cytoplasmic)
- Postn (periostin, osteoblast specific factor)
- Prrx1 (paired related homeobox 1)
- Pthlh (parathyroid hormone-like peptide)
- Ror2 (receptor tyrosine kinase-like orphan receptor 2)
- Rpl38 (ribosomal protein L38)
- Sfrp2 (secreted frizzled-related protein 2)
- Slc10a7 (solute carrier family 10 (sodium/bile acid cotransporter family), member 7)
- Tbx15 (T-box 15)
- Tgfb2 (transforming growth factor, beta 2)
- Tnni2 (troponin I, skeletal, fast 2)
- Vkorc1 (vitamin K epoxide reductase complex, subunit 1)
- Wnt5a (WNT family member 5A)
